Medium Chain Acyl-CoA Dehydrogenase Deficiency (MCAD)
Homo sapiens, PathWhiz, Enrichment Map gene sets

Identifier: PW000518

Genes (14):
ACADL ECHS1 ACADVL CPT2 ACAT1 ACAA2 HADHA ACADM GCDH ACSL1 HADHB ACADSB CPT1A ACADS
